Interstitial Cystitis
Homo sapiens, Enrichr library DisGeNET

Set type: genes associated with a disease
Resource: https://www.disgenet.org

Genes (52):
- P3H4 (prolyl 3-hydroxylase family member 4 (inactive))
- MFN2 (mitofusin 2)
- IL6 (interleukin 6)
- FGF10 (fibroblast growth factor 10)
- UPK3A (uroplakin 3A)
- POLR2E (RNA polymerase II, I and III subunit E)
- FZD8 (frizzled class receptor 8)
- ADRB2 (adrenoceptor beta 2)
- POMC (proopiomelanocortin)
- SMARCC2 (SWI/SNF related BAF chromatin remodeling complex subunit C2)
- MIR214 (microRNA 214)
- TBPL1 (TATA-box binding protein like 1)
- TP53 (tumor protein p53)
- UMOD (uromodulin)
- HBEGF (heparin binding EGF like growth factor)
- ESR2 (estrogen receptor 2)
- CXCL10 (C-X-C motif chemokine ligand 10)
- IKZF1 (IKAROS family zinc finger 1)
- TRPV2 (transient receptor potential cation channel subfamily V member 2)
- DLL4 (delta like canonical Notch ligand 4)
- NGF (nerve growth factor)
- CSF2 (colony stimulating factor 2)
- TRPA1 (transient receptor potential cation channel subfamily A member 1)
- UBE3B (ubiquitin protein ligase E3B)
- PLB1 (phospholipase B1)
- NOS2 (nitric oxide synthase 2)
- VIM (vimentin)
- CDKN1A (cyclin dependent kinase inhibitor 1A)
- YWHAZ (tyrosine 3-monooxygenase/tryptophan 5-monooxygenase activation protein zeta)
- IL4 (interleukin 4)
- PLA2G1B (phospholipase A2 group IB)
- CCND1 (cyclin D1)
- ADRA1D (adrenoceptor alpha 1D)
- CXCL9 (C-X-C motif chemokine ligand 9)
- PRRT2 (proline rich transmembrane protein 2)
- ASIC1 (acid sensing ion channel subunit 1)
- CXCL11 (C-X-C motif chemokine ligand 11)
- MKNK1 (MAPK interacting serine/threonine kinase 1)
- TNFSF14 (TNF superfamily member 14)
- SLC12A9 (solute carrier family 12 member 9)
- IL4R (interleukin 4 receptor)
- PLA2G2A (phospholipase A2 group IIA)
- URI1 (URI1 prefoldin like chaperone)
- TRPM2 (transient receptor potential cation channel subfamily M member 2)
- PLA2G6 (phospholipase A2 group VI)
- CXCR3 (C-X-C motif chemokine receptor 3)
- EGF (epidermal growth factor)
- UPK1A (uroplakin 1A)
- CXCL8 (C-X-C motif chemokine ligand 8)
- ADRB3 (adrenoceptor beta 3)
- TYRP1 (tyrosinase related protein 1)
- SERPINB2 (serpin family B member 2)
